Organism: Macaca mulatta
Source: Gene Ontology annotations
Aspect: molecular function
Evidence codes: IBA biological aspect of ancestor; IEA electronic annotation

Genes annotated directly (4):
- LOC705001: enables, IBA; IEA
- GK: enables, IEA; IBA
- GK5: enables, IEA; IBA
- GK2: enables, IBA; IEA

GO term: glycerol kinase activity
Catalysis of the reaction: ATP + glycerol = sn-glycerol 3-phosphate + ADP + 2 H+.
Identifier: GO:0004370
Parent terms: is a kinase activity; is a phosphotransferase activity, alcohol group as acceptor
